Organism: Homo sapiens
Source: ChEA3 tissue library, skin
Content: genes co-expressed with the factor in samples of this tissue

Co-expressed genes (300):
RP11-426K3.1, GTF3AP2, RP4-800M22.2, UHRF2P1, HMGB3P4, RP11-500G9.1, SLC25A6P3, RP11-96J19.1, ARRDC3, IL9RP4, AMD1P1, CTD-2298J14.1, CAPN9, TPTE2P5, CLDN18, AIFM1P1, GCM2, RP11-511H9.3, OR7E66P, RP5-1120P11.4, SNRPEP6, RPL7P49, RP11-79P5.10, TRIM37, RP11-1319K7.1,
RP11-195E2.2, MAPK6P3, ZNF542P, FAM114A1, RP1-223D17.1, DPYSL2, ZSCAN20, UFSP2, SNRPGP5, COX15, CTD-2158P22.1, CH17-13I23.1, ZNF516, HSPA8P16, RPS4XP20, RPL7AP58, COPS8, ARHGAP42P4, HBP1, HMGB3P27, SLC30A4, RP3-347M6.1, ZNF846, BICC1, RAP2B,
ZMYM5, CSNK1A1, RP11-111F16.2, ZC3H11B, RP11-49K24.5, TWSG1, ZDHHC8BP, RARS2, C6orf62, KIZ, PRR13P2, RPL23P2, NUCB2, RP11-113D6.10, TPT1P8, SH3BGRL, EIF3LP1, IFT74, WDR41, PDHB, RP11-169K16.8, NUDT7, IFITM2, MOB1A, SEC22B,
PDE8B, DMBT1L1, RP11-463C14.1, LAP3P2, TANK, RHOBTB1, ARID5B, PPP1R3E, SCFD1, PHACTR2, HSPA8P18, RP11-288E14.2, RP11-100N21.1, RPL5P17, RPL34P18, LUM, RP11-234P3.4, HNRNPCL1, ZNF736P3Y, PRH1, TLK1, PPCS, MCHR2, RP11-421N8.1, RPL21P106,
RPS4XP9, RPL21P13, LACTB2, RAET1K, FOXR1, FNIP1, HNRNPA1P70, RP11-553P9.1, EEF1A1P14, RWDD2B, TCEAL1, COPS4, C2orf68, ARL6IP5, EEF1A1P8, SPCS2P4, EEF1A1P36, SEC31A, MAPRE1P1, LILRA2, PTEN, GAPDHP70, SEC63, SLC25A5P1, RBMS3,
MRPS36P1, RPS16P9, FTLP3, BORCS7-ASMT, FTL, BBS4, BEX3, RP11-113A11.1, NR1I3, TRMT61B, GPX7, CTD-2542C24.2, RP11-237P21.1, PDGFRA, HNRNPA1P51, RP11-514P8.7, SLC39A11, LRRC49, STAT2, RPL7P8, RP11-460G11.2, EEF1A1P34, RP11-64K7.1, KBTBD12, RRAGB,
ZNF518B, RP11-203I2.2, NRIP3, DYNC2LI1, RPL15P20, RP11-716A19.3, SUCLA2, PXK, RP11-196D18.2, RP11-302F12.2, RP11-26H16.1, RP11-133K1.1, CERKL, PSMD4P1, TAX1BP1, FTLP2, RPL23AP3, RPL9P32, MAP1B, PHF20, RP11-175B9.2, PSMA2, NPM1P6, GLRXP3, TMEM14C,
DEMA1, PPIAP16, SRP14, CTTN, ING3, TMSB4XP4, RPL21P7, ECI2, FAHD1, ZNF613, NDUFV2P1, MIER1, OTUD3, MGST3, RP11-665C16.9, RP11-193H5.2, CAMK2D, AC011742.3, MORN2, PRPF18, TMEM263, C11orf58, RAB33B, CNBD2, DPY30,
TUBG2, ZNF449, RPSAP27, EEF1A1P28, CTD-2063L20.1, RP11-234B24.6, ZNF234, RP11-16E23.4, AP3M1, ZNF223, RP11-439L8.2, SNRPGP11, TAF9, AC063976.7, EEF1A1P27, GLRA2, RP11-480N24.4, AC004692.5, TAS2R4, ARF4, RP11-153I24.5, MRPL30P1, NAT1, OR7A19P, PIGF,
GNG11, TRMT11, OSTC, SMIM20, AC093107.7, CNP, ATP5PB, RP11-241I20.5, RP11-73B8.1, TAF1L, TP53BP1, OPN1SW, GAPDHP64, RP11-9D8.1, AC144530.1, ZNF69, TBX15, MORF4L2, IL17RB, RP11-96O20.4, RPL36AP15, AP002381.2, RPL36AP48, LYL1, WASHC3,
COMMD3-BMI1, COPB2, AQP6, RPL15P2, NPM1P33, TBL1XR1, AD000671.6, CYP3A43, TMEM33, EEF1A1P42, COX7A1, FLJ42102, COX5AP2, ANKRD36BP1, THAP6, RP11-209A2.1, PRXL2C, TSPYL1, AC067945.3, HNRNPA1P22, SDCBPP2, CHN1, HSPB3, ETFRF1, RPL7P6,
AC133141.1, PIP4K2A, YIPF5, TENT5A, TPMTP1, COMMD8, IDI1, C17orf75, KRT18P63, NKAPL, EEF1GP1, RPL12P8, IGDCC4, GPS2P1, AC006116.27, ZNF785, EEF1A1P25, MYL12B, MARCKS, STRN3, RPL3P7, RP3-481A17.1, RPL32P29, ANXA5, CNN2P4

Transcription factor: ZFP90 (ZFP90 zinc finger protein)
